GO term: all-trans retinoic acid 18-hydroxylase activity
Species: Sus scrofa
Database: Gene Ontology annotations
Description: Catalysis of the reaction: all-trans-retinoate + O2 + reduced [NADPH--hemoprotein reductase] = all-trans-18-hydroxyretinoate + H+ + H2O + oxidized [NADPH--hemoprotein reductase].
Identifier: GO:0062183
Parent terms: is a monooxygenase activity
Aspect: molecular function
Evidence codes: IEA electronic annotation

Genes annotated directly (1):
- CYP26A1 (cytochrome P450 family 26 subfamily A member 1): enables, IEA
